Organism: Homo sapiens
Source: Harmonizome dataset TargetScan Predicted Nonconserved microRNA Targets
Set type: microRNA
Association: target gene-microRNA associations predicted using nonconserved miRNA seed sequences
Measurement: association by computational motif search

Genes (219):
FOXJ2, BEST4, MEIOB, RHD, HNRNPA2B1, BCL10, ANXA2R, CCDC97, C14orf39, MROH9, UGT2A3, RAB2A, RARRES1, NUP93, SLCO6A1, EXOC6, SCEL, TDRP, ADGRF1, PDCD2L, TRPC5OS, CCNA1, L3MBTL4, SCML1, PCMTD2,
FAM169BP, TM4SF1, ALDH2, SAMHD1, ZFAND1, PRG4, TOPBP1, PPP1R2, HACE1, PNPLA1, YY2, EEPD1, TM4SF20, RCHY1, PGBD2, SLC26A11, CALHM5, GNRHR, GK, IQCB1, PMPCB, STAT1, FAM24A, ZNF529, LYPLAL1,
RGS22, MTCL3, LIMS1, RGPD8, RGPD6, SNX16, ARHGEF12, RGPD5, LRRC8B, ABCG5, CPE, WDR64, KIAA0408, MTBP, ATG12, ZFY, SH3YL1, OSGEPL1, DOK5, SP4, ELOVL2, NUCKS1, TPP2, ZNF277, PTPN20,
MMP21, VCPKMT, DLD, QRFPR, DEPDC4, HAO1, ZCRB1, CCSER1, CRB1, EYS, OR11A1, CPSF6, TCF24, PHLDB2, SPA17, TEPSIN, RGS1, SNRNP48, SHISA3, CDHR1, CEP112, HTR1F, ZNF711, IKBIP, ASB2,
MYOZ2, CEP170, MS4A7, SLC4A8, SNIP1, LRRC17, TNFSF9, MTHFD2L, SCML2, FUCA1, PARP15, NDUFA9, FMR1NB, SLC30A2, DSP, ENPP5, MRI1, RPUSD4, NDUFC2, TRAF3IP2, CCL16, PRDM13, BOD1L1, PATL2, ALG10,
CLASP2, DBT, MICB, TVP23B, TBC1D30, PHIP, ZFP91, DLGAP1, MAP3K15, SERINC3, DLGAP2, MYO1H, NCEH1, EEF1A1, SPTLC3, SELENOS, TSEN15, DNAJC3, KLHL29, DAPP1, IL7, USP22, TLL1, ECT2L, SCARA3,
MIMS2, MOB3B, C8orf34, FAM156B, FAM156A, FLVCR1, CFDP1, IRAK1BP1, GPR19, CLEC2D, KIF11, COMMD2, UFL1, ZIC1, AR, NT5C3A, ANKRD13A, SMIM15, ANKRD20A4P, ANKRD20A2P, CHI3L1, RTKN2, DMD, PDGFA, CCN3,
CDC7, TPRX1, VENTX, ANKRD20A1, INCENP, CNKSR2, RPGRIP1L, HDAC9, GATA5, FCN1, SEH1L, ZP4, CPNE3, ETFBKMT, FAN1, LYRM7, HOXA13, ZNF175, TOMM20, LRRK2, PTPN13, RNF168, EIF5, ANKRD31, SLC25A21,
ALG13, HOXA1, FCRL1, CCDC14, MMGT1, S100PBP, RLIG1, MED29, SLC60A2, RANBP2, IL21R, DIXDC1, ZNF547, ZFP1, SANBR, SLC35C1, MARCHF5, ARHGAP29, ERI2

Gene set: hsa-miR-30b
Link: http://www.targetscan.org/cgi-bin/targetscan/vert_70/targetscan.cgi?mirg=hsa-miR-30b
